# membrane raft distribution

Organism: Mus musculus
Source: Gene Ontology annotations
Aspect: biological process
Evidence codes: IEA electronic annotation; ISO sequence orthology; ISS sequence or structural similarity

The process that establishes the spatial arrangement of membrane rafts within a cellular membrane.

Genes annotated directly (3):
- Lat (linker for activation of T cells): involved in, ISO
- Naxe (NAD(P)HX epimerase): involved in, ISS; IEA; ISO
- Yjefn3 (YjeF N-terminal domain containing 3): involved in, ISS

Further genes annotated to more specific terms (2):
- Ptprc (protein tyrosine phosphatase receptor type C)
- Dock2 (dedicator of cyto-kinesis 2)

Identifier: GO:0031580
Synonyms: lipid raft distribution
Parent terms: is a membrane raft organization; is a membrane raft localization
Child terms with annotated genes: membrane raft polarization (1); plasma membrane raft distribution (1)
